# regulation of secretion

Organism: Candida parapsilosis CDC317
Source: Gene Ontology annotations
Aspect: biological process
Evidence codes: IEA electronic annotation

Any process that modulates the frequency, rate or extent of the controlled release of a substance from a cell or a tissue.

Genes annotated directly: acts upstream of or within, IEA (4):
CSC25, CYR1, TPK1, TPK2

Further genes annotated to more specific terms (3):
- CBK1 (serine/threonine protein kinase)
- CDC42 (Rho family GTPase)
- YPT31 (Rab family GTPase)

Identifier: GO:0051046
Parent terms: is a regulation of transport
Regulates: regulates secretion
Child terms with annotated genes: positive regulation of secretion (2); regulation of secretion by cell (3)
